Relations of Homo sapiens HELB in curated interaction databases, through Pathway Commons

HELB interacts with CCNA2 (IntAct/BioGRID) [PMID 26186194, 28514442, 33961781]; DCAF15 (BioGRID) [PMID 31452512]; EZH2 (BioGRID) [PMID 27634302]; FARP1 (HPRD) [PMID 12181327]; GSK3A (BioGRID) [PMID 36779422]; GSK3B (BioGRID) [PMID 36779422]; HINT2 (BioGRID) [PMID 31536960]; NEK4 (IntAct/BioGRID) [PMID 25798074]; NUP43 (BioGRID) [PMID 37689310]; PMS1 (BioGRID) [PMID 17148452]; POLA1 (BioGRID/HPRD) [PMID 12181327]; POLA2 (BioGRID) [PMID 12181327]; POLR2E (IntAct/BioGRID) [PMID 28514442, 33961781]; RPA1 (IntAct/BioGRID/HPRD) [PMID 12181327, 24126761, 27723720]; RPA2 (IntAct/BioGRID) [PMID 24126761]; RPA3 (IntAct/BioGRID) [PMID 24126761]; SUZ12 (BioGRID) [PMID 27634302]; THEM4 (BioGRID) [PMID 31536960]; VIRMA (BioGRID) [PMID 29507755]; WDR5 (IntAct/BioGRID) [PMID 27705803, 33472061].